Organism: Danio rerio
Source: Gene Ontology annotations
Aspect: cellular component
Evidence codes: IBA biological aspect of ancestor; IEA electronic annotation

Genes annotated directly (3):
- nfya: part of, IEA; IBA
- nfyal: part of, IEA; IBA
- nfyba: part of, IEA

GO term: CCAAT-binding factor complex
A heteromeric transcription factor complex that binds to the CCAAT-box upstream of promoters; functions as both an activator and a repressor, depending on its interacting cofactors. Typically trimeric consisting of NFYA, NFYB and NFYC subunits. In Saccharomyces, it activates the transcription of genes in response to growth in a nonfermentable carbon source and consists of four known subunits: HAP2, HAP3, HAP4 and HAP5.
Identifier: GO:0016602
Parent terms: is a RNA polymerase II transcription regulator complex
